Disease: neurodevelopmental disorder with short stature, prominent forehead, and feeding difficulties
Species: Caenorhabditis elegans
Database: Alliance of Genome Resources disease annotations
Description: An diphthamide deficiency syndrome characterized by distinct craniofacial features, multisystem dysfunction, profound neurodevelopmental delays, and neonatal death that has material basis in homozygous or compound heterozygous mutation in the DPH5 gene on chromosome 1p21.2.
Identifier: DOID:0070479
Synonyms: DPH5-RELATED DIPHTHAMIDE-DEFICIENCY SYNDROME; NEDSFF
Parent terms: is a diphthamide deficiency syndrome; is a Neurodevelopmental Disorders
Evidence codes: IEA electronic annotation

Associated genes (1):
- dph-5 (diphthine methyl ester synthase): implicated via orthology, IEA based on DPH5 (Hsa)
